TG(18:3(9Z,12Z,15Z)/22:5(4Z,7Z,10Z,13Z,16Z)/o-18:0)
Homo sapiens, Harmonizome dataset HMDB Metabolites of Enzymes

Link: http://www.hmdb.ca/metabolites/HMDB55308
Set type: metabolite
Association: protein-metabolite associations by manual literature curation
Measurement: association by literature curation

Genes (34):
- APOA1 (apolipoprotein A1)
- APOA4 (apolipoprotein A4)
- APOA5 (apolipoprotein A5)
- APOB (apolipoprotein B)
- APOC3 (apolipoprotein C3)
- APOE (apolipoprotein E)
- CD36 (CD36 molecule (CD36 blood group))
- CEL (carboxyl ester lipase)
- CES1 (carboxylesterase 1)
- CETP (cholesteryl ester transfer protein)
- CPT1A (carnitine palmitoyltransferase 1A)
- CPT1B (carnitine palmitoyltransferase 1B)
- CPT2 (carnitine palmitoyltransferase 2)
- DGAT1 (diacylglycerol O-acyltransferase 1)
- DGAT2 (diacylglycerol O-acyltransferase 2)
- LIPA (lipase A, lysosomal acid type)
- LIPC (lipase C, hepatic type)
- LIPE (lipase E, hormone sensitive type)
- LIPF (lipase F, gastric type)
- LIPG (lipase G, endothelial type)
- LPL (lipoprotein lipase)
- MGLL (monoglyceride lipase)
- MOGAT1 (monoacylglycerol O-acyltransferase 1)
- MOGAT2 (monoacylglycerol O-acyltransferase 2)
- MOGAT3 (monoacylglycerol O-acyltransferase 3)
- MTTP (microsomal triglyceride transfer protein)
- P4HB (prolyl 4-hydroxylase subunit beta)
- PLB1 (phospholipase B1)
- PNLIP (pancreatic lipase)
- PNLIPRP1 (pancreatic lipase related protein 1)
- PNLIPRP2 (pancreatic lipase related protein 2 (gene/pseudogene))
- PNPLA3 (patatin like domain 3, 1-acylglycerol-3-phosphate O-acyltransferase)
- PNPLA4 (patatin like domain 4, phospholipase and triacylglycerol lipase)
- SLC27A1 (solute carrier family 27 member 1)
